microRNA set: CUUGAGG
Species: Mus musculus
Database: miEAA, miRBase Seed family mature

microRNAs (1):
mmu-miR-327
